Organism: Homo sapiens
Source: miEAA, NPInter precursor

microRNAs (5):
hsa-mir-181c, hsa-mir-181d, hsa-mir-148b, hsa-mir-148a, hsa-mir-24-1

microRNA set: ATG3
